Gene list: mitochondrion
Species: Homo sapiens
Database: Harmonizome dataset COMPARTMENTS Text-mining Protein Localization Evidence Scores
Description: A semiautonomous, self replicating organelle that occurs in varying numbers, shapes, and sizes in the cytoplasm of virtually all eukaryotic cells. It is notably the site of tissue respiration. (Gene Ontology, GO_0005739)
Set type: cellular component
Association: protein-cellular component associations from automated text-mining of biomedical literature
Measurement: association by text-mining

Genes (1617):
BAX, CASP3, CASP9, SOD2, BCL2L1, CASP8, AIFM1, CAT, DECR1, CS, ANXA5, TP53, DIABLO, DNAH8, TFAM, UCP2, HK1, PARP1, UCP1, GPX1, GPX4, GPX5, MDH2, INS, UCP3,
MDH1, BCL2, AKT1, POLG, PPIF, ACO2, STAR, MFN2, OGDH, XIAP, FDX1, APAF1, TNFSF10, ENDOG, IDH2, FXN, DNM1L, VDAC1, BCL2L11, NDUFA1, MAOB, HSPD1, HSPA4, GOT2, MGAM,
MT-ATP8, GOT1, MAOA, OTC, FASLG, SIRT3, MFN1, TOMM20, HTRA2, JUN, COX4I1, PC, GSR, GLS, ATP5PO, GLS2, NT5E, DNTT, ALB, TOMM40, TWNK, SIRT1, PPARG, HK2, TSPO,
CYP2B6, POMC, TNF, HVCN1, TXN, TIMM23, MAPK8, EMP2, CRAT, PHB1, VIM, CHCHD4, GCG, FADD, FECH, CASP2, IMMT, OPA1, CYP2E1, PPARGC1A, ACP3, ADSS2, DGUOK, HPRT1, MAVS,
UCN, NRF1, BNIP3, BIRC5, CYB5A, PINK1, NPTX2, PKM, PKLR, BECN1, NDUFA5, NOS3, PLA2G1B, TXN2, HMOX1, AGXT, PRDX5, HSD3B1, PRDX3, OGG1, DHFR, NNT, CASP7, VDAC2, ATP5IF1,
GAPDH, GJB2, NDC1, GFER, UQCRFS1, MB, DHODH, G6PD, TIMM44, IMPDH1, GLDC, MTOR, ALDH2, SDHC, PFKM, ALPP, TAFAZZIN, ALPG, ALPL, COX6CP4, SDHB, MTERF1, DDIT3, OAT, TYMP,
BIRC2, FTL, CARD17P, ATIC, CPT1A, SURF1, FTH1, SLC25A27, ELANE, GSTA4, COQ9, GSTA1, HSP90AA1, HIF1A, HTT, BDH1, PTEN, SIRT5, CRYZ, CALM2, CALM3, CALM1, GSTA2, SIRT4, DENR,
TFB2M, GSTA3, SLC25A4, PNP, SDHD, PYGM, ALAS1, SAMM50, MFF, PYGB, PYGL, ISCU, SCO2, STAT3, CPS1, HADH, DBI, ATP4A, IDH3B, ATG5, RIGI, SSBP1, HSPA9, PTGS1, ATP12A,
PPARA, BIRC3, CKMT1B, DLD, CKM, HCCS, ALAS2, CYP11A1, ACLY, CASP6, POLRMT, HSPE1, ATG7, CPT2, FDXR, VDAC3, POR, PRODH, NOX4, SLC26A4, BBC3, PRKN, CCNB1, CKMT2, SDHA,
MPV17, CDSN, CCND1, HADHA, ESR1, RRM2B, TFB1M, GLUL, TST, BCKDK, SCO1, TIMM9, BID, LDHA, MTHFD1L, CDKN1A, CD4, CLEC3A, IGF1, TIMM10, COX17, FIS1, TIMM22, ADK, GLRX2,
CYP11B2, POLG2, ACSS2, RHOT1, NME4, GCK, CLEC2B, TNFRSF1A, TIMM17A, SUCLA2, GSK3B, CISD1, CLEC10A, SLC8A1, SLC25A20, SHMT2, FES, FCF1, LRPPRC, ETFDH, G6PC1, LETM1, BAD, SCP2, SLC25A19,
TOP1, SHMT1, TAF6, COQ2, NDUFS4, PISD, BNIP3L, NGB, LONP1, IDH1, CYP11B1, PPOX, CREB1, IMPDH2, DMGDH, IDH3A, COX5A, NGF, RAG1, NQO1, TIMM50, OPA3, RNASEH2A, PAM16, PHB2,
LRRK2, DCK, KYAT1, MAPT, DNAJC19, ADA, IDH3G, LEP, MICU1, CSN1S1, NME3, ACAT1, TIMM8A, PARK7, CTSB, ATP11A, APRT, PARL, CDC25C, ACHE, CHKB, CASP4, GLUD1, ACADS, SUOX,
SIRT2, BCS1L, COX10, FASN, GLRX5, ME1, FH, SARDH, COX5B, MTPAP, MTCH2, EIF2AK3, GPD2, NFE2L2, GZMB, FAM20C, PIK3C2A, CKMT1A, GK, CFAP410, UNG, PYCR1, CDK2, DNM1, COQ7,
TK2, AFG3L2, C1QBP, PTGS2, NME2, GDAP1, TH, PPAT, SLC25A6, MPST, RHBDL1, NDUFS3, GUSB, EDNRB, ABCB7, NDUFA13, MLYCD, SLC8B1, CBS, COASY, SPG7, AK1, HAX1, APP, AMPD1,
TF, PPIG, H2AX, CASP10, COX11, IL6, PNPT1, ACADVL, MDM2, MRS2, NDUFS7, CAST, CDK4, ATM, SLC25A10, SRC, SUCLG1, MARCHF5, AMPD3, ASS1, ARHGAP21, RYR1, CD36, CYP27B1, PCK2,
TRMU, CKB, KRAS, ACAA2, GLRX, ITPR1, GMPR2, ATP5PF, HRAS, AKR1B1, ACAA1, CPOX, PTH, NT5C2, ADSL, TNFRSF10B, FOXM1, SIRT7, TOMM7, CTSD, ME2, SQSTM1, STC1, SLC25A12, PCNA,
CTSS, SLC27A1, PANK2, ACADSB, CA2, LDHB, OXCT1, MUTYH, YME1L1, GSTM2, GJA1, IL1B, FKBP8, LAP3, RPS3, TDH, AOX1, EEF1A1, CTNNA2, UQCRC2, ITPR3, KNG1, MAP4, MAPK14, GCLC,
AK2, SLC2A1, SLC25A3, TRAK2, NDUFS1, OMA1, KCNJ8, PLSCR3, ACE, NDUFS2, PTPMT1, HMGCL, AARS1, SIRT6, GGT1, PCK1, BCAP31, BCHE, NDUFV2, FLAD1, MSRA, BDH2, MIPEP, NDUFAB1, SLC25A37,
APOE, CHDH, CP, AK3, NDUFV1, PRSS3, TRAP1, HDAC9, TIMM13, TPI1, ABAT, CYP27A1, MAP2, LDHAL6A, TOMM34, VEGFA, ACTG1, TXNRD1, PPRC1, GJB3, STAB2, AKAP1, TYMS, MAPK3, LIG3,
GLUD2, TOP3A, ATP5F1B, FTMT, GMPS, TOP1MT, MTRF1L, ACO1, ACTB, ITPA, MCAT, CD34, ESRRA, TOMM5, ACADL, GART, SUMF2, GUCY2C, ROMO1, NPR1, GFM1, SCAI, NAGS, PPA1, LDB3,
CISD2, F2, MMUT, ESR2, ABCB10, MAP1LC3B, GLB1, IMPA1, MPO, MMD, MAP3K5, XDH, EGFR, TMBIM6, MARCHF7, NDUFA9, ATF4, GPAM, LDHC, HMGCR, NDUFS8, TGFB1, SLC25A23, RIPK1, SORD,
CAPN10, DAP3, ETHE1, CDK1, AACS, SLC25A13, SLC6A7, LIPE, CLPP, BAK1, DUOX2, IMMP2L, IRF3, MRPS7, COX8A, ABCC8, SCARB2, PTPA, SCARB1, RHOD, ECI2, BCAT2, HSD17B10, FUNDC1, HRK,
PRELID1, ABCB8, ACADM, SLC25A31, TNFRSF10A, NLRP3, CYP1A1, KMO, TFRC, BMF, ACSS1, GPI, COQ3, MTHFD1, CLPB, ACOT2, REN, GABPB1, ABCB1, PDHA1, CHCHD3, PAPSS1, ME3, PSEN1, PCTP,
NR3C1, CDK6, SRY, ODC1, FARS2, XBP1, CDKN2A, GNB1, SLC25A14, WFS1, MMP9, INSR, COX15, SPPL2C, PGAM5, C19orf12, TMEM70, ZHX2, ATP5F1A, SLC25A24, NOX1, GLYAT, CHAT, CFD, FARSB,
SELENOS, BIK, TK1, NPPA, PLA2G6, IRS1, MCL1, RPS6KB1, NOS2, COX18, RHO, MSH2, SNPH, ULK1, NDUFA10, MRPL12, FN1, SLC25A15, DUOX1, GATM, MTR, ALDH5A1, AKT2, UQCRC1, DMD,
STK11, FPGS, CYB5B, HSPA14, COXFA4, UQCRQ, HMGCS2, SYNJ2BP, NFS1, NTHL1, COX6C, AR, BDNF, ITGA2, PRDX1, ATAD3A, MSRB2, IL3, NDUFB8, TERT, CFLAR, SST, CYP2D7, NMNAT3, COX6B1,
PDSS2, TEAD2, ATF6, PGS1, LOX, MYC, WWOX, XRCC6, TGM2, DHX9, QARS, ABCB6, SYP, SREBF1, HSPA8, ACACB, LIAS, NFKBIA, CYP2D6, DDX21, CALR, ATG12, MMAA, EDN1, TP53AIP1,
DARS2, UQCRB, PIF1, ADRB3, ACSL1, HAGH, PANK1, FSIP1, MGARP, SLC25A1, MTRF1, SLC25A25, ALDH3A2, HAO1, HAO2, COQ4, KCNMA1, KARS1, IVD, PEMT, RAC1, LCK, CALCA, DLST, SLC7A11,
ACOX1, CABIN1, PYCR2, LARS1, MECR, KEAP1, TKT, GSTK1, RAC3, CNR1, AQP8, KCNJ11, ACBD3, GCDH, LCLAT1, FOS, PGK1, GDA, MGST1, STOML2, PYCR3, GNRH1, CASQ1, CYP21A2, CTH,
SMUG1, BPGM, NFU1, PUS1, KIF5B, DNAJB1, CRYAB, ERBB2, CALB1, PNPLA2, GIMAP5, BOC, FOXP2, GSS, CLIC4, AMPD2, PDHB, NRAS, FGF2, GFAP, AMELY, ELP1, FGF21, TXNRD2, NPS,
CA1, MTIF3, TAC1, NT5C1A, HMGB1, HINT2, HFE, UQCRH, PRDM16, TG, HMBS, SLC25A28, PRNP, GABPA, ACSS3, ALDH6A1, MTO1, GSTP1, KCNA5, FEN1, CYP1B1, D2HGDH, NOS1, CRLS1, PDCD5,
TAP1, LPL, VCL, MRPS12, FAM162A, ACAD9, DLAT, GCLM, XPNPEP1, SMPD1, IGF1R, TRAK1, SLC25A11, SMPD2, CMC1, ASL, RPS12, TOMM22, PMPCB, TUFM, GJB6, BCL2A1, AGK, PSEN2, CAV1,
IL2, SMCP, EEF1A1P6, RHAG, KIF1B, C20orf144, ICAM1, ADH5, MAPK9, EXOG, AOC3, STYK1, ECI1, SARS1, SH3GLB1, AMELX, SDHAF2, UQCR10, MAP1S, PTPN11, COQ6, NLRX1, OXCT2, HADHB, ELAC2,
PRRC2A, MTFMT, COX19, VARS1, PPIA, RNASEL, DAO, GGT2P, FOXO1, CHPT1, HLA-DQA1, NUDT1, COX7A1, NDUFB6, MX2, YARS2, CA9, COX6A1, JPH4, ECHS1, SCCPDH, AFP, STIM1, HSPB8, ACSM2B,
PACS2, CDA, GADD45A, SCD, RGN, SLC25A38, SAMHD1, EARS2, HSD17B1P1, HSP90B1, BRAP, HGS, HNRNPK, ENO2, JAK2, TKFC, MBP, BCL2L2, HPD, ACAD8, PTS, PRF1, CSF2, ATF3, MYOC,
COMT, TXNIP, TIGAR, BNIP1, MTCH1, ETFB, RPS14, FHIT, LGALS3, SLC16A3, IPO7, CYP20A1, HSF1, PGAM2, PARG, PRORP, DTYMK, BBOX1, HSCB, SLC16A4, TUBA1A, AVP, MTHFR, ALDH1B1, WEE1,
TOB1, CERT1, NDUFS6, FRY, CYCS, MMP2, ENO1, MOAP1, MLX, SH3BP5, MTRFR, CYP2R1, TDP1, RGMB, ARL2, L2HGDH, TAT, PTCD3, FDPS, SERAC1, FKBP9, SLC25A5, CA3, CORT, SYCN,
FKBP4, CDS2, NDUFA11, GOT1L1, TRADD, PVALB, GPX3, BRCA1, MTHFD2, RDH11, LARS2, PTCD1, NME6, DBT, IGKV1-17, LIPT1, SLC25A40, HSPA5, CELSR3, CDH1, PDHX, FKBP6, GNPAT, CEPT1, RFK,
MRPL11, FKBP7, CCL16, FKBP3, TLR4, NDUFAF2, MLKL, NT5M, SUPV3L1, USP30, VSX2, LDHAL6B, STAT1, TCEA1, PRDX6, TRMT10C, CFTR, SOD3, SLC2A2, CYP1A2, ANOS1, FPR1, IMMP1L, ISCA2, MTX2,
NR5A1, SP6, HMGA1, FBP1, RNASEH1, SLC9A3, FOXO3, LYZ, DPAGT1, PPP2R2B, MAP2K4, SIM1, FKBP5, HPGDS, YARS1, ALAD, GDNF, APEX2, PLIN1, PROS1, CD38, FABP3, TNFSF13B, SLC16A1, PLIN5,
ETFA, RPL13A, HTR2A, MRM2, SOD1, NDUFAF1, POLI, ATP2A2, DNM2, SYPL1, HLA-C, ATP6V0A1, PGAM1, KGD4, CANX, VCP, PHGDH, PLS3, AVPR2, PGLS, DMRTA1, NDUFA12, GZMM, PON2, PPARGC1B,
ADPRS, LIG1, ACKR1, GSTM1, LATS1, ZFY, RYR2, AOC2, PGR, TRIT1, SOCS2, GCH1, IPO13, ARMCX3, CA4, TTC19, PPM1K, PNMT, PRL, LIG4, PNPLA8, GZMK, DFFB, ATAD3B, MTARC1,
UBE2K, OGT, ERN1, GCAT, HLCS, STARD4, MC1R, IGKV3-20, UBIAD1, MSRB3, ABCG2, BCAT1, HSPA1A, FADS2, NADK, PAOX, LAMP2, TFEC, FKBP2, SDF4, AADAT, TRAF3, NAMPT, TBK1, AKR1A1,
GPAT2, GMPR, MRPL58, CNOT2, MYO19, PRIM1, GLYCTK, CHEK1, NECTIN1, CPT1C, XRCC1, MYH6, CCK, CDIPT, SLIRP, HMGCLL1, DHTKD1, GSN, TNNI3, MTIF2, MRPL41, SEPTIN4, SLC25A17, EIF2S1, SLC25A47,
CIDEC, ADCY10, NDUFA7, OXR1, PTDSS1, TNNT2, NMNAT1, IFNA1, IL1A, CRH, NEIL1, HOPX, COX6A2, FKBP10, ACOT13, PFKFB3, CD40, DHX32, CDKN1B, NEUROD6, NIPSNAP1, GFM2, TYRO3, SERPINB6, NEU4,
MUL1, CCS, NFAT5, EPHX2, GADD45G, DBH, ABRA, SLC25A29, RIPK4, GSTT4, MT1A, AK5, ADCY2, TYR, MSH6, MDM4, ITGAM, RB1, TPO, GSTT1, IFNB1, CYP2J2, ASPA, TNNT1, CTU1,
PPP1R14A, CLUH, PCYT2, UPB1, CASQ2, BOLA3, GPX2, RBMS1, TENT4A, TARS2, ISCA1, SARM1, SLC25A22, RDH13, ECHDC2, CFAP91, ATP5PD, LPO, HSD17B6, IARS2, RPS13, NCR3, SDHAF1, FOXD3, KRT18,
LAX1, ACOX3, HMGA2, GAL, AUH, CNP, DISC1, SLC25A42, XAF1, TRNT1, MRRF, HIBADH, ATP7A, HBB, MAP3K11, SRI, NTS, FBXO17, NDUFAF6, CYC1, MRPL43, PLEK, TCN2, SLC27A4, TLR9,
PGC, NDUFB10, CERS5, CTPS1, TMEM132D, CYBB, VCAM1, FLT1, COG8, P4HB, UBE2S, DNLZ, ERAL1, AIFM2, GZMH, ACSL5, MTX1, COX4I2, COX7A2, NOTCH1, IMP3, CD79A, RAG2, GPR162, PTPRD,
SLC22A5, IL4I1, DAND5, CAMK2G, P4HTM, P2RX7, CHKA, CBLIF, MTFP1, IL10, GNLY, NUBPL, CTRL, GOLPH3, MRPS22, DLL1, PDE5A, ANXA7, RGMA, BCKDHB, H3-3B, H3-3A, APOLD1, RNASE1, CYP3A4,
PTPN12, TOP2A, CYP4F12, SLC25A33, PTGIS, SLC25A21, NPPB, ARL2BP, ATP2C1, BACE1, H3-7, ACOT12, ATCAY, CTU2, LMNA, SLC9A1, PMAIP1, CD68, UGT1A1, CYGB, SLC11A2, RIPK3, DUS3L, CCND3, TRPV1,
UGCG, CLCN3, RARS2, RIDA, NDUFAF5, IGF2, INSC, HFM1, ECH1, MTG1, COX14, DNASE1, CYB5R2, TRAF6, PON1, POTEI, FABP4, CCL1, CYB5R5, LYRM1, BANF1, HIGD1A, GAD2, MXD3, YY1,
CDC42, ALLC, GPT, ATP2A1, GBE1, COX20, ACT, MRM1, GAMT, SLC29A1, MGME1, AHR, POTEF, BAG1, TSFM, MALSU1, CALB2, SLC27A2, CLN3, RASSF1, SLC25A26, DLK1, MIXL1, MBTPS1, BCL2L10,
LCT, NDUFA8, DRAM1, FEV, PON3, NIT1, MRM3, PIDD1, GLO1, NSUN4, ALDH1A1, UROS, MOCS2, RECQL4, CA8, CLPX, ABL1, CYB5R1, RPL10, RPS10, OPTN, RMDN3, CXCL8, EIF4EBP1, AKIP1,
RARS1, SLC1A2, IL24, HK3, ADM, GAST, IDE, PNMA2, DNMT3B, MMAB, HDAC6, PTMS, CSTB, ATP5MC3, NF2, TMEM126A, APOO, DNAJA1, MLH1, DNAJC15, EHHADH, MCM8, HAMP, AHCY, BCR,
SELP, TARDBP, SLC25A16, BFAR, GHRL, ATP13A2, PSMB4, FTO, OXA1L, TRMT61B, SLC25A32, ACTA2, SFXN5, LCP2, RPS19, MYEF2, TP53BP2, THTPA, EGR1, NPM1, ATG3, PTPN3, FST, ALKBH7, KLHL17,
PFAS, CD44, DYM, SLC25A39, PRAMEF12, RMND1, SMOX, KCNK9, CCL2, ATG16L1, TIMM17B, SLC25A35, SLC25A34, CA7, TOMM70, GATA4, TARS1, OSCP1, MT2A, S100B, UBR5, SPATA19, PDSS1, SQOR, LTF,
CYP2C9, CAPN2, MAU2, CIB1, FADS1, NME1-NME2, MSTN, CYP2A6, NR4A1, MTERF2, ACTG2, NADK2, SLC16A7, TENT2, STOM, NDUFAF4, PTDSS2, SIGLEC8, COQ8B, HCLS1, IARS1, E2F1, NCAM1, OSBP, PITRM1,
H1-2, MPI, CENPV, GGN, CYP17A1, MYBPC1, GADD45B, DHFR2, PRIMA1, DARS1, ATXN3, ALDH4A1, SAG, COL6A1, NDUFC2, MRPL28, NLN, TPM1, SFXN3, ABCC3, OTOF, MTRR, AMACR, ANK1, CAND2,
RPTOR, ADO, TES, TMEM14C, CCDC91, NOTCH3, BSG, ALDH18A1, CRADD, HOGA1, ALDOA, ZFX, BCO1, MYOD1, KRT7, CLU, LGALS1, PLA2G2A, RPS11, PLN, RNF123, PID1, UGT1A7, FASTKD2, CA12,
IRS2, COA3, PDP1, CA14, CRP, KIF5C, COX7B, SLC9A6, UGT1A10, CSN3, RPS6, BTF3, UGT1A4, PAH, UGT1A8, UGT1A5, ZFYVE1, CHCHD6, LDLR, PCCB, PLIN2, NARS1, THOP1, HM13, CRYAA,
TALDO1, ACSM1, NPY, ADH4, AIFM3, GAN, SPAST, CTSC, MIR210, RELA, NANOG, NR3C2, DDX19B, AGA, GRHPR, MTHFD2L, HNF1A, PTRH2, DNMT1, PRKDC, ARG1, GATB, SELENOH, PNKP, OSGEP,
SLC10A2, UGT1A9, ADAT2, SPACA5, GTPBP3, CAV3, MMADHC, SFXN2, UQCC3, SERPINB1, UROD, ECSIT, AMT, CA6, PI3, CA5B, KLK3, RET, RB1CC1, MRPS10, HLA-DPB1, KIFAP3, MMP3, UGT1A3, HACD3,
YJU2B, TAS1R3, IGLV2-8, POLB, BTG2, RANBP1, SLC25A41, MGP, ACAT2, HNF4A, HHAT, ENTPD5, ATG4D, EIF4G2, FBXO32, PABPC1, EIF4G1
